reactive arthritis
Homo sapiens, Alliance of Genome Resources disease annotations

An arthritis that is an autoimmune disease which develops due to an infection located elsewhere in the body.

Identifier: DOID:6196
Synonyms: Fiessinger Leroy Reiter syndrome; post-bacterial arthropathy; postdysenteric arthropathy; Post Infectious Arthritis; Postinfectious Arthritis; Reiter's Disease
Parent terms: is a autoimmune disease of musculoskeletal system; is a spondyloarthropathy; is a primary immunodeficiency disease; is a septic arthritis
Evidence codes: IAGP association of genotype and phenotype; IDA direct assay

Associated genes (5):
- CYP1A1 (cytochrome P450 family 1 subfamily A member 1): implicated, IAGP PMID:14687717
- HLA-B (major histocompatibility complex, class I, B): implicated, IAGP PMID:10648455
- SOD2 (superoxide dismutase 2): implicated, IDA PMID:14687717
- TAP1 (transporter 1, ATP binding cassette subfamily B member): implicated, IAGP PMID:7748224
- TAP2 (transporter 2, ATP binding cassette subfamily B member): implicated, IAGP PMID:7748224
